Gene list: Zonisamide
Species: Homo sapiens
Database: Harmonizome dataset DrugBank Drug Targets
Description: A 1,2-benzoxazole compound having a sulfamoylmethyl substituent at the 3-position. (Chemical Entities of Biological Interest Ontology, CHEBI_10127)
Link: http://www.drugbank.ca/drugs/DB00909
Set type: drug
Association: protein-drug associations by manual literature curation
Measurement: association by literature curation

Genes (32):
- AOX1 (aldehyde oxidase 1)
- CA1 (carbonic anhydrase 1)
- CA10 (carbonic anhydrase 10 (inactive))
- CA11 (carbonic anhydrase 11 (inactive))
- CA12 (carbonic anhydrase 12)
- CA13 (carbonic anhydrase 13)
- CA14 (carbonic anhydrase 14)
- CA2 (carbonic anhydrase 2)
- CA3 (carbonic anhydrase 3)
- CA4 (carbonic anhydrase 4)
- CA5A (carbonic anhydrase 5A)
- CA5B (carbonic anhydrase 5B)
- CA6 (carbonic anhydrase 6)
- CA7 (carbonic anhydrase 7)
- CA8 (carbonic anhydrase 8 (inactive))
- CA9 (carbonic anhydrase 9)
- CACNA1G (calcium voltage-gated channel subunit alpha1 G)
- CACNA1H (calcium voltage-gated channel subunit alpha1 H)
- CACNA1I (calcium voltage-gated channel subunit alpha1 I)
- MAOA (monoamine oxidase A)
- MAOB (monoamine oxidase B)
- SCN11A (sodium voltage-gated channel alpha subunit 11)
- SCN1A (sodium voltage-gated channel alpha subunit 1)
- SCN1B (sodium voltage-gated channel beta subunit 1)
- SCN2A (sodium voltage-gated channel alpha subunit 2)
- SCN2B (sodium voltage-gated channel beta subunit 2)
- SCN3A (sodium voltage-gated channel alpha subunit 3)
- SCN3B (sodium voltage-gated channel beta subunit 3)
- SCN4A (sodium voltage-gated channel alpha subunit 4)
- SCN4B (sodium voltage-gated channel beta subunit 4)
- SCN5A (sodium voltage-gated channel alpha subunit 5)
- SCN9A (sodium voltage-gated channel alpha subunit 9)
